Gene set: GOBP_REGULATION_OF_T_HELPER_1_CELL_DIFFERENTIATION
Species: Homo sapiens
Database: MSigDB 2026.2.Hs, GO biological process
Description: regulation of T-helper 1 cell differentiation
Exact source: GO:0045625

Members (8):
ANXA1 ASCL2 CCL19 CD80 IL27 JAK3 SOCS5 TNFSF4
